# gap junction

Organism: Sus scrofa
Source: Gene Ontology annotations
Aspect: cellular component
Evidence codes: IDA direct assay; IEA electronic annotation

A cell-cell junction composed of pannexins or innexins and connexins, two different families of channel-forming proteins.

Genes annotated directly (1):
- GJA1 (gap junction protein alpha 1): located in, IDA (part of macrophage; part of granulation tissue) PMID:22470101; IDA PMID:30054380; IEA

Genes annotated directly: located in, IEA (25):
CALB2, CCN3, GJA10, GJA3, GJA4, GJA5, GJA8, GJA9, GJB1, GJB2, GJB3, GJB4, GJB5, GJB6, GJB7, GJC1, GJC2, GJD2, GJD4, PANX1, PANX2, PANX3, SGSM3, SPECC1L, TJP1

Further genes annotated to more specific terms (2):
GJE1 GJC3

Identifier: GO:0005921
Synonyms: communicating junction; gap junction macula; gap junction plaque; macula communicans; zonula communicans
Parent terms: is a cell-cell junction
Child terms with annotated genes: connexin complex (20)
